Organism: Homo sapiens
Source: Harmonizome dataset DisGeNET Gene-Disease Associations
Set type: disease
Association: gene-disease associations curated from genetic association studies
Measurement: genetic association by data aggregation from genome-wide association and other genetic association studies

Genes (8):
CASP6, CASP3, PARP1, ZNF175, AZIN2, CCL2, CXCL10, GADL1

Gene set: Cytomegalovirus Encephalitis
Link: https://www.disgenet.org/browser/0/1/0/C0238097
